ID1 (inhibitor of DNA binding 1)
Homo sapiens, TFLink, small- and large-scale evidence

Targets (1110):
ERG28 INF2 ODR4 POU6F1 CCDC197 TUBA1B MBD4 GSTO2 WDR12 PHYHD1 PYM1 HNRNPH3 GPR63 ATP5MC2 PAX2 FDXACB1 RAPGEF3 MAP1A MCCC1 DNAJB1 NUDC C6orf89 PFN2 ZFYVE27 KCNK1
PGAP4 PAPOLG CCDC57 ASH1L NGLY1 PGS1 B4GALNT3 TXNL4B ITGB3BP HOPX OSER1 HOMEZ LARS1 AHSA1 IVD ASCC2 MTHFR CACUL1 TRAPPC3 HERC6 RNF141 WDR47 ZNF200 HSDL2 PRR11
CRYZL1 SCAMP3 HEATR3 FAM91A1 INSIG2 CPEB2 MOK CREBRF BLOC1S2 FITM2 PUM2 NDUFS8 LARP1 CLIC4 HAPSTR1 C14orf119 VMA22 ARHGAP17 EPM2AIP1 FGFBP3 DDX59 ARRDC3 ATG5 KCTD10 STT3B
FOXP1 SRP9 TAF1B PPP4R3A RPS24 OTP SNRPB C1orf50 PABIR1 TRIP10 SPATA4 RPL37A CDC73 NCBP2 CHEK2 ADSS1 FAHD2A CEP290 PDK1 NFE2L2 UQCRFS1 TMEM97 DNAI1 ARPC3 APMAP
FOXP2 LHFPL2 PKP4 G3BP1 VTI1B RBM14 TRIAP1 CDKN2D HIBCH CEP89 SLC36A1 AP3D1 SFXN5 ALG1 MECOM CLVS1 CMPK2 HYAL3 PIP4K2B CTDSP2 TMEM60 ALAS1 TXNDC12 CRYM CDKL1
MEIS3 BRAT1 KIFC1 MAGI2 CDC50A PSEN1 SLC43A1 PLEKHA6 ELP3 ESRP2 RGL4 TTC4 MAU2 NSUN6 SP8 ABHD11 AMN1 MGAT1 CNOT12 HEXIM2 NOP16 GVQW3 DRAM1 LUC7L2 FGR
CLDN16 ANAPC13 C1orf226 RNF32 SNRNP70 DNAJC28 SLC25A10 RANBP3 CHAC1 TTC32 KCTD6 CCDC146 UFSP2 SLC25A35 ARL8A GNS ALKBH7 DUS1L NFATC2IP SLC43A2 CAPN1 NMT2 ZC3H8 C2CD2L MFSD11
SPACA9 FGFR1OP2 F12 EXO1 L3MBTL2 ADGRE2 OR52W1 SLC18B1 SAMTOR STARD10 GPSM3 BMS1 P3H3 RPL32 MIDN TMED3 THBS4 RSPH3 SRP72 PDCD2 IFT122 TCTN1 MPI RGS2 GCN1
PER1 MRPL44 EXOSC4 NEU3 ANKRD46 EMSY RBM39 CENPC ADIPOR1 RAD1 GRAMD2B UROD EDC4 DHX8 CCDC87 ZBTB40 DUSP12 RPS9 ATP5MJ NIP7 SERTAD3 ZNF148 IFT81 PISD GSPT1
FKBP11 SMARCC1 CCS DCAKD KIF5B SNRNP200 TAF15 MDFIC CANX H4C1 GCKR TRBV20-1 FAAP24 SIPA1L3 SLC38A1 HACL2 TTLL3 GSE1 HNF4G GSAP CDK13 LIAT1 ANO2 PTPN4 GTPBP2
SLC52A2 BATF2 COQ8A RITA1 GZF1 OAZ2 NGRN LRP1 MSL2 SLC52A3 PA2G4 TMEM62 ZHX2 INTS13 USE1 CACNB2 SLC30A5 SOCS2 NR2F1 DDOST LSM10 HSPA1B PCNA CYFIP1 MRE11
COG8 PTPRU RPUSD4 EML6 RPS6 ACVR1 FBF1 PKN1 MASP2 PWWP3A ERCC1 SNX1 CATSPERD UQCRQ TREX1 MARVELD3 HNRNPH1 SLC25A46 PFDN2 SIN3A GPD2 SPNS2 NFX1 NCKAP5L OVCA2
FER IRF5 RPLP0 TRAF6 RABEP2 RNF115 NPAS1 PMPCB SLC35H1 ANAPC5 PRPF40B GOLGA5 TXLNA RPS16 VSTM2A TMUB1 TSPAN31 INO80 MRTFB INTS6 SERTAD2 PRSS35 INKA2 NCAPH ACTA1
NLGN1 FIRRM DNAJB12 EPHB2 TRPC4AP TNFRSF1A NUP62 DNAL1 ARMC2 IL4I1 PRR3 AOAH FRA10AC1 SCRN1 C2orf15 GPT2 RTKN VSNL1 TOB1 DPP9 SP4 RNF14 LTB4R ALDH2 RNF20
CFAP61 RBPJ JPT1 PARL CSNK1A1 NFRKB CCDC124 RPN1 CCNI RBCK1 WDR53 EIF1 PPIL3 SLC3A2 USP32 COQ4 F2RL1 CDC14B ZDHHC13 LRP6 ACTMAP CERT1 PIH1D2 SCARF2 SMARCD3
BLTP1 MSH6 CISD3 SIRAL1 COX6C LMTK2 TBCE NUDCD3 HIVEP3 RHOC ARHGAP26 ILKAP TEFM DAPK2 MPHOSPH10 RILPL2 CTSE H2BC3 SLC25A3 POMK ABHD10 FEM1B C18orf32 ODAD3 LRRC14
RGS3 CTDP1 ABLIM2 SUN1 RAB30 CLINT1 SLC26A6 IFI27L1 PPP1R16A MRRF CBX1 PGM2 MAN2A1 DDX41 BCL2L13 MPZL2 TSLP PABPC1 ABR DCUN1D3 ZNRD2 ZNF70 CFAP410 PHYKPL PRDM10
OSGIN1 MED18 LRTM2 MRPL13 CCDC91 APPBP2 PDCD6IP TMEM69 KAZALD1 ZNHIT6 NICOL1 MANF ADD3 NDC80 CHERP SACM1L PNISR GDF9 DNASE1L3 PLEKHG6 BCL10 ANKRD49 MTX3 BLM MTA2
TACC2 MAN2A2 PIK3R1 GLIS3 GPRC5C OSBPL8 ADGRF3 DCBLD2 SPTAN1 BTF3 SUCO ATP23 WBP11 SMG9 PIH1D1 NIT1 FBXO8 MBOAT7 INO80C FOSB HERC4 MARK2 MEI1 NXT2 LYRM1
CDIN1 ALKBH6 NR4A2 TSTD3P SOX6 C12orf60 RAD23A THRAP3 MCM9 PPP1R9A SLC30A6 CDCA7L SAMD4B GPR108 PTPRN SEPTIN9 TRAPPC13 ACCS ZNF836 ZNF460 SCAF11 UBXN8 ZDHHC7 IL16 OAS1
TOMM40 ST13 H3C1 MRPS27 TRIM36 IL11RA RTF2 SCN5A CCDC77 ARFIP1 ACAD10 M6PR AARSD1 BNIP2 ABCA3 PHF23 CDCA3 PHTF2 RO60 MCCC2 HNRNPU DELE1 OXLD1 PLEKHF1 ADAT2
RPRD2 RNF34 BCL9 DGKH MXD1 KLRG1 BLTP2 BSDC1 TXNL1 PLA2G6 ZNF503 SNAPC5 TRIM23 DNMT1 NSDHL UBXN4 ABCB8 ATP6V1G1 POLK SEC23A RPL36 HOXB3 LONRF3 SUMF2 MRPL17
RBM48 SYNGAP1 MLST8 SPATA2 RIDA PSMD3 RBM18 CCDC127 SPAG4 SENP3 ACAA2 DENR LARS2 TP53BP1 AMOT TOMM34 DDX54 WDR87 PURB MPND PPAT MRPL18 KRT8 ABTB2 RHBDD3
LDLRAP1 BLOC1S6 DMRT2 HSPA1L AHCYL2 TEX30 ZC3HC1 CERS5 NUDT5 TRIM32 SH2D6 ANKUB1 BRME1 PITX2 SESN3 KATNB1 CMSS1 MGME1 DNAJC6 MADD ZFTRAF1 NUP50 TICRR ARHGEF26 FAM47E
ATP5F1D SNRPE ABCB9 GSS DNAJC21 TMEM232 PEAK1 CFAP119 CCT8 GHDC PTMS BRIP1 INTS9 NAA60 SUPT5H PNRC2 MICOS10 SPTB METAP1D NR3C1 DHX57 NBEAL1 TCF20 RSBN1 U2AF2
TPM1 CFAP58 CALU COA6 LAMA1 GOLIM4 FIS1 HSCB FOXRED1 CNEP1R1 MRTFA NQO2 CDKN1A HEXIM1 ANO1 SYDE2 FAM107A ITGB1 ADK CREBZF PSMD9 FANCA ALDH1A2 FLI1 OGA
SLC25A42 SUGP1 SNAP23 DAZAP1 ZNF786 PSMC3 GANAB COPB1 SGCA OXSM SRPRA IL5RA USP45 PROSER3 MLH1 FAM135A GANC PMEL ZNF217 ARL6IP1 RPL37 STARD9 BSN THOP1 IFT70A
USP34 PLEK2 STX3 CCNH TBC1D9B ZW10 TMX3 BHLHE40 NAGK IMP4 FAN1 NDUFA2 MRPL55 SEC22A TIGD4 DDR1 CASC3 TRIP11 TCP1 HOXC6 POP1 HEATR1 SDHA SREK1 DMWD
TTLL5 SKIC3 CDC14A MXI1 ZNF322 XPNPEP3 DIP2B MIDEAS CPAP NKAPD1 RPRD1A CHMP4A METTL17 TP53I3 TRUB2 ABCF2 KCTD21 THAP11 SLC22A23 LZTFL1 LEMD3 RASSF6 KDM1A CEP20 NMI
INCENP ZNF672 TRIM71 PDIA4 DDX1 ANKRD63 MRNIP FBXW7 ACKR2 ATXN7L1 MEST RBM3 EEF1A1 AP1M2 CIAPIN1 TDRD3 PEX19 ZIC4 DNM2 PARD3B VIPAS39 RTTN NPM1 MROH2A MT1G
CDC123 CTSA S100A16 CDK20 KCTD17 ZNF358 ZBTB45 GRM4 PLEKHA7 VRK2 CABLES1 NCBP2AS2 DHX34 PAXBP1 PPP1R15B GNL1 CAPN10 BOC MCEE EWSR1 UFC1 POLD2 KANSL2 GFM1 SPG21
SCAPER CEP63 NUP85 TIGD6 ZBED5 COMMD8 SEPSECS DAPK1 TTC13 NOSIP OTUD7A JUN CETN2 DDX3X NRXN2 TRAF4 CRIP1 GCHFR DGKA SMC2 LYSMD3 NDST2 YWHAQ ZBTB16 MCF2L
RPS15 TAPBP ACAT1 DDX24 RHOQ RNF40 BAG4 ATG10 METTL18 TMEM132A NPL ORAI3 MORN2 USP8 AQP2 ELAC2 ASCL5 RPAP1 PCCB GARRE1 TRIM52 CDHR3 MUC22 CCPG1 TLE4
CCDC102B UBXN2B CHTOP SRSF2 ZNF775 FUT8 PRKCSH TSN LPCAT1 PSMB9 WDR11 TSEN34 TPX2 RFXAP CDKN2B CDS2 ELL ZMPSTE24 CHD2 GFER ATMIN HS3ST1 MRPS28 PCBP3 NADK
ZDHHC5 PODNL1 THAP12 CHUK FICD PNLIPRP1 GAPDH SLC50A1 TUBGCP6 ZNF689 ATP6V1E2 LRFN4 IRF6 CCDC28A UPP2 NMT1 DUSP19 SHPK LRRC1 LONP1 TIAM1 CCDC38 ATP6AP2 USP35 POR
ZBTB35 CLK3 SNAPC3 SETD7 GABARAPL1 DHCR7 TNK1 TMA7 STARD7 FBXL6 C2CD3 ZNF324 SOS2 SLC33A1 PKD1 TSGA10 MRPL4 FAM219A OS9 MICOS10-NBL1 MRPL39 EIF4E3 MPV17L2 MTF1 RAG1
RFX2 SERPINI1 FAM167A MBL2 RAI14 LGALS4 TPR CSNK1G1 UBR4 ALDH16A1 TMEM125 MBD5 DLG1 ZCCHC9 SPCS2 EXOSC2 MED26 BRIX1 PIERCE2 FBXO45 PPP6R2 VEPH1 TMTC3 PPP3CA SLC8B1
NRDE2 STAP2 SYN2 SNX5 ACADM CNKSR1 RPS28 HMG20A PTPN18 ADAP2 FBXO34 EEF1G GTPBP3 RHBDF2 DPY19L4 PAICS KDM2A MYO5C ARHGEF2 KRABD1 ITSN1 PPP2CA GGA1 LIMK2 ZZZ3
CIAO2A MCRS1 SH3TC2 ITGA3 KIF22 MNS1 EEF1AKMT2 MLEC TBC1D19 IK OSBPL11 CNN3 ZMYND10 TASOR2 PTPN2 SMG7 PTPN5 PAM16 NMNAT3 PDCD6 NOLC1 BMP1 PPP2R3B SNRPA1 ALAD
CCDC137 ARHGEF37 QARS1 TGFBR3L ERI2 RABL6 AMDHD1 WNT7B CCDC51 RRP36 GEMIN4 HSPA1A AXDND1 P3H1 LPO TP53RK NIF3L1 PIK3AP1 SECISBP2 RETREG1 LITAF PFKL KCNH5 CSF3R KPNA4
GATC TTF2 ANKRD10 SYCE2 BCAS3 TERF2 CFAP68 HACD2 TBCK TLN1 EFHB EFCAB7 RPL27A PHOSPHO1 SELENOI PGRMC2 WDR13 MAN2C1 HYOU1 TRIM11 FAM151B APEH ATP1B3 C19orf48P LMNB1
C12orf57 KLK10 CDK4 SSBP1 ARF3 CFAP96 PDCL3 AK1 EIF2AK1 NDUFA7 MSL3 HNRNPC SH3BGRL2 ANAPC7 QPCTL POLR3C TRIM31 TPGS2 CEP135 MAPK6 ENC1 CRNKL1 KCTD13 ELOVL7 GCNT3
CTNS AKAP13 TMCC3 CENPT PJA2 MGMT UBE2D3 ATF5 PSMB8 AP1G2 TPD52L1 KLHL42 BNIP1 COX14 PEX3 LRRC57 NR2C2 RNASEH2B TECR CDK11A CYSTM1 ICAM2 SNRPA ACSS2 POLR2K
ZNF410 NIM1K NHP2 MTBP SNRPD2 XRRA1 N4BP2L2 MIS18BP1 PLAAT2 DHX38 LRRC17 AATF LSM1 PDCD10 HRH1 MARCHF3 RAB5B GRK6 TXLNG APLP2 CAND1 RAB3A TM4SF5 AKAP9 XRCC5
KIAA1328 ACTN4 RAF1 LHX5 PCBP2 NRN1L TXN2 ZNF425 CDKN2A UNC13B
